POU2AF1 (POU class 2 homeobox associating factor 1)
Homo sapiens, ChEA3 tissue library, brain

Content: genes co-expressed with the factor in samples of this tissue

Co-expressed genes (300):
KYNU, SPTLC3, FBXO15, RP11-536C10.3, FRK, CFAP69, XAF1, FAM228B, MYLK3, KLRD1, MIPOL1, ADAM32, HLA-V, SULT1B1, KCNE4, TMEM212, ASTN2, NOPCHAP1, SHISA9, HTN1, SFT2D2, REXO1L1P, MAB21L3, ZNF471, ATXN3,
ZC3H11D, ACOT11, FAM241A, TCAF2, FSIP2, INTU, TIGD1, RPAP2, LST1, TBC1D8B, PGM5P2, CFLAR, CCDC125, FCRL5, ANKRD36, CCDC144A, RP11-749H20.3, REL, ADAMTSL3, HLA-DQA1, SZT2, NXNL2, CYP3A5, C4BPB, MROH7,
RP11-455G16.1, TPH2, TRAPPC3L, CLN5, CYSLTR1, SLFN12L, ANKRD36B, ANKRD36C, WDPCP, TOGARAM2, AL023806.1, KCNK6, KIAA1328, GADL1, ABCA9, AP002962.1, RBM25, ERVW-1, CCDC144BP, ODF2L, ATP9B, CCDC122, ARHGAP15, LINC02898, PARP15,
RP1-130L23.1, DELEC1, PNISR, SPATA6L, ATP10B, ABCA6, ZSCAN30, RP11-216M21.1, FAM153B, TPTEP1, TFPI, CCDC30, MFAP1P1, SOD2, ALPK1, EPPIN, ASB3, MORC4, POTEC, NEDD4, AC008565.1, RASEF, AKR1B15, GPS2P2, PCDHA4,
PLEKHA5, PEAK1, ACSM2A, ABO, WTIP, CCDC169, GOLGA8A, ACSM2B, CCDC144CP, STK3, ZNF37A, AHI1, MUC6, MTRFR, HNRNPA1P54, OPHN1, ANKRD30BL, HLA-F, TMEM45A, POLR2J3, CATSPER2, BLOC1S6, GALR1, CYB5R4, BDP1,
RP11-307A17.2, ANKRD20A5P, SLC2A11, PCNT, RP11-452D2.2, MPV17L, CSPG4P12, TEX35, SCART1, SREK1, HELB, KPNA5, KIR3DX1, SRD5A1, AC008072.1, GBP4, RP11-124L9.2, HTRA4, TAC4, KIAA2012, NPIPB5, CCDC90B, ABCC9, CYP46A1, GSTO2,
ANKRD20A3P, OLA1P3, GLB1L3, RP11-153M7.3, RDH16, PUS7L, LUC7L3, CCDC180, SKINT1L, NUPR1, KMT2E, CCDC66, LRRK1, APOL4, BAZ2B, HTN3, B4GALNT2, ANKRD26, KRTAP5-1, HHLA1, CCDC57, CHD9, ZNF37BP, MTND6P6, ZNF670-ZNF695,
DGKA, RP11-484L7.2, GRAMD4P3, UGT2A1, LDHAL6CP, NPIPB4, DYNAP, CACNG8, CHD5, PDE6A, AC026369.1, AC009299.4, IKZF3, ADH4, SPP2, MCOLN3, SLC14A2, FAM153A, ANKRD12, INO80C, NEMF, TNNT2, ANKRD20A1, CTD-2554C21.2, CFAP54,
WHAMMP3, NIBAN3, SNX18P4, TMC2, SLC22A8, DNAJC10, IMPDH1P11, ANKRD26P3, TECRL, IGFL4, USP17L2, RP13-36G14.3, AC079753.4, ADGRF1, ANKLE1, TBC1D32, GPR137C, UGT1A1, GOLGA8B, ARID4A, AP000438.4, SRSF11, LCLAT1, RP11-568K15.1, SHPRH,
ANKRD36BP2, EFCAB6, NPIPA7, MAGI2, ZDHHC11B, RP11-47I22.4, ACSF3, HSD17B2, C2orf81, SLC22A24, OPRD1, EML6, ORC4, ZNF26, RP11-12A20.7, MUC20, AL596220.1, FMO5, UGGT2, RP1-76C18.1, ZNF493, DNM1P51, SUMF1, RP11-10O17.1, DMAC1P1,
INSL6, SPINK9, GSDMB, LHFPL5, ANKRD20A19P, CYB5R5, CCDC88A, TNRC18P1, FCN1, APOL6, COL24A1, CTCFL, RNPC3, TMEM182, TNFRSF9, USP8, DYNC2I1, CENPC, FAM153CP, ASPA, ANKRD20A4P, CAPS2, NSRP1P1, SAG, EFHC1,
SERPINA10, CRLF3, CEP290, SCGB3A2, TEX9, USP17L24, USP17L25, USP17L26, CSPP1, TTN, RP5-926E3.1, EFCAB3, TNRC6B, ANKRD30B, CA5B, VNN3P, ALG11, WFDC1, OPRM1, EYS, TAOK3, MYOM3, KLF8, CH17-5A7.1, ZNF333
